Mmp16
Mus musculus, miEAA, NPInter mature

microRNAs (4):
mmu-miR-320-3p, mmu-miR-377-3p, mmu-miR-421-3p, mmu-miR-505-3p
